sensitive to bortezomib (part 1 of 2)
Schizosaccharomyces pombe, PomBase single-locus phenotype annotations

A phenotype observed in the vegetative growth phase of the life cycle in which cells show increased sensitivity to bortezomib. Cells stop growing (and may die) at a concentration of bortezomib that allows wild type cells to grow.

Identifier: FYPO:0001701
Synonyms: hypersensitive to bortezomib; sensitive to bortezomib during vegetative growth; sensitive to Velcade
Parent terms: is a increased sensitivity to chemical during vegetative growth

Genes whose perturbation gives this phenotype (463):
- dps1: dps1delta (deletion, cell growth assay) PMID:21760946
- pus2: pus2delta (deletion, cell growth assay) PMID:21760946
- dnm1: dnm1delta (deletion, cell growth assay) PMID:21760946
- bqt4: bqt4delta (deletion, cell growth assay) PMID:37787768
- ado1: ado1delta (deletion, cell growth assay) PMID:21760946
- rpl1602: rpl1602delta (deletion, cell growth assay) PMID:37787768; rpl1602delta (deletion, cell growth assay) PMID:21760946
- ftp105: hid1delta (deletion, cell growth assay) PMID:21760946
- ric1: ric1delta (deletion, cell growth assay) PMID:37787768
- mbx2: mbx2delta (deletion, cell growth assay) PMID:37787768
- pof3: pof3delta (deletion, cell growth assay) PMID:21760946
- ctf1: ctf1delta (deletion, cell growth assay) PMID:21760946
- rhp6: rhp6delta (deletion, cell growth assay) PMID:37787768
- SPOM_SPBC25B2.08: SPBC25B2.08delta (deletion, cell growth assay) PMID:21760946
- mpc1: mpc1delta (deletion, cell growth assay) PMID:21760946
- rps502: rps502delta (deletion, cell growth assay) PMID:37787768
- coq5: coq5delta (deletion, cell growth assay) PMID:21760946
- cmr2: cmr2delta (deletion, cell growth assay) PMID:34984977
- SPOM_SPCC320.03: rgt1delta (deletion, cell growth assay) PMID:34984977
- aat1: aat1delta (deletion, cell growth assay) PMID:21760946
- sus1: sus1delta (deletion, cell growth assay) PMID:37787768
- sgf11: sgf11delta (deletion, cell growth assay) PMID:37787768
- erp2: erp2delta (deletion, cell growth assay) PMID:37787768
- plc1: plc1delta (deletion, cell growth assay) PMID:21760946
- ste20: ste20delta (deletion, cell growth assay) PMID:21760946
- SPOM_SPAC227.17C: rea1delta (deletion, cell growth assay) PMID:34984977; rea1delta (deletion, cell growth assay) PMID:21760946
- mug143: mug143delta (deletion, cell growth assay) PMID:21760946
- dsc4 (DSC E3 ubiquitin ligase complex subunit Dsc4): dsc4delta (deletion, cell growth assay) PMID:21760946
- ubp8: ubp8delta (deletion, cell growth assay) PMID:37787768
- klp5: klp5delta (deletion, cell growth assay) PMID:37787768
- yta12: yta12delta (deletion, cell growth assay) PMID:37787768
- SPOM_SPBC23G7.13C: SPBC23G7.13cdelta (deletion, cell growth assay) PMID:21760946
- ask1: ask1delta (deletion, cell growth assay) PMID:37787768; ask1delta (deletion, cell growth assay) PMID:21760946
- eca39: eca39delta (deletion, cell growth assay) PMID:21760946
- rpl3202: rpl3202delta (deletion, cell growth assay) PMID:34984977; rpl3202delta (deletion, cell growth assay) PMID:21760946
- mca1 (transcription factor): mca1delta (deletion, cell growth assay) PMID:21760946
- snt1: snt1delta (deletion, cell growth assay) PMID:21760946
- ppr5: ppr5delta (deletion, cell growth assay) PMID:21760946
- mpd2: mpd2delta (deletion, cell growth assay) PMID:21760946
- tor1: tor1delta (deletion, cell growth assay) PMID:34984977
- tpp1: tpp1delta (deletion, cell growth assay) PMID:34984977; tpp1delta (deletion, cell growth assay) PMID:37787768
- SPOM_SPBC887.17: SPBC887.17delta (deletion, cell growth assay) PMID:21760946
- ade9: ade9delta (deletion, cell growth assay) PMID:37787768
- psy1: psy1delta (deletion, cell growth assay) PMID:21760946
- sdj1 (glyoxylase III Sdj1): sdj1delta (deletion, cell growth assay) PMID:21760946
- SPOM_SPBC1778.09: SPBC1778.09delta (deletion, cell growth assay) PMID:37787768
- rtt106: rtt106delta (deletion, cell growth assay) PMID:21760946
- SPOM_SPAC4H3.01: SPAC4H3.01delta (deletion, cell growth assay) PMID:21760946
- spo7: spo7delta (deletion, cell growth assay) PMID:21760946
- sft1: sft1delta (deletion, cell growth assay) PMID:37787768
- gar2: gar2delta (deletion, cell growth assay) PMID:21760946
- SPOM_SPAC29E6.07: SPAC29E6.07delta (deletion, cell growth assay) PMID:21760946
- cbp3: cbp3delta (deletion, cell growth assay) PMID:37787768
- wdr44: wdr44delta (deletion, cell growth assay) PMID:34984977
- apl4: apl4delta (deletion, cell growth assay) PMID:37787768
- klp6: klp6delta (deletion, cell growth assay) PMID:37787768; klp6delta (deletion, cell growth assay) PMID:21760946
- ear1: ear1delta (deletion, cell growth assay) PMID:21760946
- dsc3 (protein dsc3): dsc3delta (deletion, cell growth assay) PMID:21760946
- raf2: raf2delta (deletion, cell growth assay) PMID:21760946
- ldb1 (LIM domain binding protein): ldb1delta (deletion, cell growth assay) PMID:21760946
- SPOM_SPAC1B3.02C: SPAC1B3.02cdelta (deletion, cell growth assay) PMID:21760946
- ypa1: ypa1delta (deletion, cell growth assay) PMID:21760946
- plr1: plr1delta (deletion, cell growth assay) PMID:21760946
- fhl1: fhl1delta (deletion, cell growth assay) PMID:37787768; fhl1delta (deletion, cell growth assay) PMID:21760946
- lyr3: lyr3delta (deletion, cell growth assay) PMID:21760946
- rhn1: rhn1delta (deletion, cell growth assay) PMID:21760946
- SPOM_SPAC22A12.17C: SPAC22A12.17cdelta (deletion, cell growth assay) PMID:21760946
- rpl2102: rpl2102delta (deletion, cell growth assay) PMID:37787768; rpl2102delta (deletion, cell growth assay) PMID:21760946
- mub1: mub1delta (deletion, cell growth assay) PMID:21760946
- csn1: csn1delta (deletion, cell growth assay) PMID:21760946
- rec15: rec15delta (deletion, cell growth assay) PMID:21760946
- gpa2: gpa2delta (deletion, cell growth assay) PMID:37787768; gpa2delta (deletion, cell growth assay) PMID:21760946
- mug8: mug8delta (deletion, cell growth assay) PMID:37787768
- rpl1801: rpl1801delta (deletion, cell growth assay) PMID:37787768
- rep2: rep2delta (deletion, cell growth assay) PMID:21760946
- rer1: rer1delta (deletion, cell growth assay) PMID:21760946
- ckk2: ckk2delta (deletion, cell growth assay) PMID:37787768
- SPOM_SPAC6G9.01C: SPAC6G9.01cdelta (deletion, cell growth assay) PMID:21760946
- pyp1: pyp1delta (deletion, cell growth assay) PMID:34984977; pyp1delta (deletion, cell growth assay) PMID:37787768
- rps1802: rps1802delta (deletion, cell growth assay) PMID:21760946
- ppk6: ppk6delta (deletion, cell growth assay) PMID:21760946
- toe1: toe1delta (deletion, cell growth assay) PMID:37787768
- sld3 (DNA replication pre-initiation complex subunit Sld3): sld3delta (deletion, cell growth assay) PMID:21760946
- ser1: ser1delta (deletion, cell growth assay) PMID:21760946
- swi2: swi2delta (deletion, cell growth assay) PMID:37787768
- prz1: prz1delta (deletion, cell growth assay) PMID:21760946
- int6: int6delta (deletion, cell growth assay) PMID:34984977
- dph1: dph1delta (deletion, cell growth assay) PMID:37787768
- ppr7: ppr7delta (deletion, cell growth assay) PMID:21760946
- rad55: rad55delta (deletion, cell growth assay) PMID:21760946
- tco89: tco89delta (deletion, cell growth assay) PMID:21760946
- rpl2802: rpl2802delta (deletion, cell growth assay) PMID:37787768
- sce3: sce3delta (deletion, cell growth assay) PMID:34984977
- nht1: nht1delta (deletion, cell growth assay) PMID:21760946
- tea4: tea4delta (deletion, cell growth assay) PMID:37787768
- med1: med1delta (deletion, cell growth assay) PMID:37787768
- ppr6: ppr6delta (deletion, cell growth assay) PMID:21760946
- mic19: mic19delta (deletion, cell growth assay) PMID:21760946
- yos9: yos9delta (deletion, cell growth assay) PMID:21760946
- rad57 (DNA recombination mediator, RecA family ATPase Rad57/Rhp57): rad57delta (deletion, cell growth assay) PMID:21760946
- swd1: swd1delta (deletion, cell growth assay) PMID:21760946
- elp3: elp3delta (deletion, cell growth assay) PMID:34984977
- alp31: alp31delta (deletion, cell growth assay) PMID:37787768; alp31delta (deletion, cell growth assay) PMID:21760946
- elp6 (elongator complex subunit Elp6): elp6delta (deletion, cell growth assay) PMID:34984977
- SPOM_SPBC337.11: SPBC337.11delta (deletion, cell growth assay) PMID:21760946
- pdk1: pdk1delta (deletion, cell growth assay) PMID:21760946
- nsk1: nsk1delta (deletion, cell growth assay) PMID:21760946
- SPOM_SPAC977.05C: SPAC977.05cdelta (deletion, cell growth assay) PMID:21760946
- set11: set11delta (deletion, cell growth assay) PMID:21760946
- pan5: pan5delta (deletion, cell growth assay) PMID:37787768
- akr7: akr7delta (deletion, cell growth assay) PMID:21760946
- dbp7 (ATP-dependent RNA helicase Dbp7): dbp7delta (deletion, cell growth assay) PMID:21760946
- pka1 (cAMP-dependent protein kinase catalytic subunit Pka1): pka1delta (deletion, cell growth assay) PMID:34984977; pka1delta (deletion, cell growth assay) PMID:37787768; pka1delta (deletion, cell growth assay) PMID:21760946
- nop52: nop52delta (deletion, cell growth assay) PMID:21760946
- pek1: pek1delta (deletion, cell growth assay) PMID:34984977
- nup124 (nucleoporin Nup124): nup124delta (deletion, cell growth assay) PMID:37787768; nup124delta (deletion, cell growth assay) PMID:21760946
- SPOM_SPAC3G6.07: SPAC3G6.07delta (deletion, cell growth assay) PMID:21760946
- yox1: yox1delta (deletion, cell growth assay) PMID:21760946
- cat1: cat1delta (deletion, cell growth assay) PMID:37787768
- sds21: sds21delta (deletion, cell growth assay) PMID:21760946
- cul3: cul3delta (deletion, cell growth assay) PMID:21760946
- gpd1: gpd1delta (deletion, cell growth assay) PMID:34984977
- SPOM_SPAC3H8.08C: SPAC3H8.08cdelta (deletion, cell growth assay) PMID:37787768; SPAC3H8.08cdelta (deletion, cell growth assay) PMID:21760946
- chp1: chp1delta (deletion, cell growth assay) PMID:21760946
- his7: his7delta (deletion, cell growth assay) PMID:21760946
- los1: los1delta (deletion, cell growth assay) PMID:21760946
- uch2: uch2delta (deletion, cell growth assay) PMID:21760946
- ndi1: ndi1delta (deletion, cell growth assay) PMID:37787768
- SPOM_SPCC24B10.06: SPCC24B10.06delta (deletion, cell growth assay) PMID:21760946
- sgf29: sgf29delta (deletion, cell growth assay) PMID:37787768; sgf29delta (deletion, cell growth assay) PMID:21760946
- mug33: mug33delta (deletion, cell growth assay) PMID:21760946
- SPOM_SPAC56E4.07: SPAC56E4.07delta (deletion, cell growth assay) PMID:21760946
- lon1: lon1delta (deletion, cell growth assay) PMID:37787768
- SPOM_SPAC750.01: SPAC750.01delta (deletion, cell growth assay) PMID:21760946
- leu2: leu2delta (deletion, cell growth assay) PMID:21760946
- git11: git11delta (deletion, cell growth assay) PMID:37787768
- coq8: coq8delta (deletion, cell growth assay) PMID:21760946
- ubi4: ubi4delta (deletion, cell growth assay) PMID:37787768
- rps801: rps801delta (deletion, cell growth assay) PMID:21760946
- ada1: ada1delta (deletion, cell growth assay) PMID:21760946
- sym1: sym1delta (deletion, cell growth assay) PMID:34984977
- lag1: lag1delta (deletion, cell growth assay) PMID:21760946
- rpl3703: rpl3703delta (deletion, cell growth assay) PMID:37787768
- nem2: nem2delta (deletion, cell growth assay) PMID:21760946
- rpn10: rpn10delta (deletion, cell growth assay) PMID:37787768
- dao1: dao1delta (deletion, cell growth assay) PMID:21760946
- meu17 (glucan-alpha-1,4-glucosidase): meu17delta (deletion, cell growth assay) PMID:21760946
- SPOM_SPBC32F12.07C: SPBC32F12.07cdelta (deletion, cell growth assay) PMID:21760946
- hac1: hac1delta (deletion, cell growth assay) PMID:37787768
- spt20: spt20delta (deletion, cell growth assay) PMID:21760946
- rgp1: rgp1delta (deletion, cell growth assay) PMID:21760946
- SPOM_SPAC186.07C: SPAC186.07cdelta (deletion, cell growth assay) PMID:37787768
- rpl1601: rpl1601delta (deletion, cell growth assay) PMID:37787768
- myo1: myo1delta (deletion, cell growth assay) PMID:37787768
- mag2: mag2delta (deletion, cell growth assay) PMID:37787768
- rps1801: rps1801delta (deletion, cell growth assay) PMID:21760946
- ddb1: ddb1delta (deletion, cell growth assay) PMID:21760946
- sde2: sde2delta (deletion, cell growth assay) PMID:37787768
- rds1: rds1delta (deletion, cell growth assay) PMID:21760946
- tip41: tip41delta (deletion, cell growth assay) PMID:37787768
- slc1: slc1delta (deletion, cell growth assay) PMID:37787768
- for3: for3delta (deletion, cell growth assay) PMID:37787768
- agl1: agl1delta (deletion, cell growth assay) PMID:37787768
- pdc2: pdc2delta (deletion, cell growth assay) PMID:37787768
- SPOM_SPCC1259.08: SPCC1259.08delta (deletion, cell growth assay) PMID:21760946
- rps602: rps602delta (deletion, cell growth assay) PMID:37787768
- rps1002: rps1002delta (deletion, cell growth assay) PMID:37787768
- puf4: puf4delta (deletion, cell growth assay) PMID:37787768; puf4delta (deletion, cell growth assay) PMID:21760946
- dph5: dph5delta (deletion, cell growth assay) PMID:37787768
- reb1: reb1delta (deletion, cell growth assay) PMID:34984977
- nxt1: nxt1delta (deletion, cell growth assay) PMID:21760946
- rps1101: rps1101delta (deletion, cell growth assay) PMID:37787768
- cem1: cem1delta (deletion, cell growth assay) PMID:21760946
- shf1 (histone H2B-K119 ubiquitin ligase complex (HULC) subunit Shf1): shf1delta (deletion, cell growth assay) PMID:21760946
- pub1 (HECT-type ubiquitin-protein ligase E3 Pub1): pub1delta (deletion, cell growth assay) PMID:37787768; pub1delta (deletion, cell growth assay) PMID:21760946
- apl3: apl3delta (deletion, cell growth assay) PMID:37787768
- ubi5: ubi5delta (deletion, cell growth assay) PMID:21760946
- spf1: spf1delta (deletion, cell growth assay) PMID:21760946
- dph3: dph3delta (deletion, cell growth assay) PMID:21760946
- rps1701: rps1701delta (deletion, cell growth assay) PMID:21760946
- rik1: rik1delta (deletion, cell growth assay) PMID:21760946
- SPOM_SPAC8F11.08C (esterase/lipase): SPAC8F11.08cdelta (deletion, cell growth assay) PMID:37787768
- vts1: vts1delta (deletion, cell growth assay) PMID:21760946
- bqt3: bqt3delta (deletion, cell growth assay) PMID:37787768
- atg2: atg2delta (deletion, cell growth assay) PMID:21760946
- rpl502: rpl502delta (deletion, cell growth assay) PMID:21760946
- rfp1: rfp1delta (deletion, cell growth assay) PMID:21760946
- the13: the13delta (deletion, cell growth assay) PMID:21760946
- gpi17: gpi17delta (deletion, cell growth assay) PMID:21760946
- dad5: dad5delta (deletion, cell growth assay) PMID:21760946
- atd1: atd1delta (deletion, cell growth assay) PMID:21760946
- pdr16: pdr16delta (deletion, cell growth assay) PMID:37787768
- par1: par1delta (deletion, cell growth assay) PMID:34984977
- cti1: cti1delta (deletion, cell growth assay) PMID:37787768; cti1delta (deletion, cell growth assay) PMID:21760946
- met6: met6delta (deletion, cell growth assay) PMID:21760946
- rps1102: rps1102delta (deletion, cell growth assay) PMID:37787768
- git5: git5delta (deletion, cell growth assay) PMID:37787768; git5delta (deletion, cell growth assay) PMID:21760946
- dph7: dph7delta (deletion, cell growth assay) PMID:37787768
- hrp3: hrp3delta (deletion, cell growth assay) PMID:21760946
- git3 (G-protein-coupled receptor Git3): git3delta (deletion, cell growth assay) PMID:34984977; git3delta (deletion, cell growth assay) PMID:37787768
- hmo1: hmo1delta (deletion, cell growth assay) PMID:21760946
- pex14: pex14delta (deletion, cell growth assay) PMID:37787768
- ssr3: ssr3delta (deletion, cell growth assay) PMID:37787768
- rex1: rex1delta (deletion, cell growth assay) PMID:37787768
- rpl702: rpl702delta (deletion, cell growth assay) PMID:37787768
- psp3: psp3delta (deletion, cell growth assay) PMID:21760946
- dis2: dis2delta (deletion, cell growth assay) PMID:37787768
- php2: php2delta (deletion, cell growth assay) PMID:34984977
- rpp203 (ribosomal protein P2): rpp203delta (deletion, cell growth assay) PMID:37787768
- SPOM_SPBC947.06C: SPBC947.06cdelta (deletion, cell growth assay) PMID:21760946
- pho7 (transcription factor Pho1): pho7delta (deletion, cell growth assay) PMID:21760946
- rbd1: rbd1delta (deletion, cell growth assay) PMID:21760946
- pal2: pal2delta (deletion, cell growth assay) PMID:21760946
- ymc1: ymc1delta (deletion, cell growth assay) PMID:37787768
- sti1: sti1delta (deletion, cell growth assay) PMID:37787768
- stc1: stc1delta (deletion, cell growth assay) PMID:37787768; stc1delta (deletion, cell growth assay) PMID:21760946
- tfs1 (transcription elongation factor Tfs1): tfs1delta (deletion, cell growth assay) PMID:34984977
- SPOM_SPCC18.10: SPCC18.10delta (deletion, cell growth assay) PMID:37787768
- rpl2702 (60S ribosomal protein eL27): rpl2702delta (deletion, cell growth assay) PMID:37787768
- mug30: mug30delta (deletion, cell growth assay) PMID:21760946
- shm2: shm2delta (deletion, cell growth assay) PMID:37787768
- SPOM_SPCC126.12: SPCC126.12delta (deletion, cell growth assay) PMID:34984977
- sco1: sco1delta (deletion, cell growth assay) PMID:21760946
- gsk31: gsk31delta (deletion, cell growth assay) PMID:37787768
- oga1: oga1delta (deletion, cell growth assay) PMID:34984977; oga1delta (deletion, cell growth assay) PMID:37787768
- duc1: duc1delta (deletion, cell growth assay) PMID:37787768
- seh1: seh1delta (deletion, cell growth assay) PMID:37787768
- bcs1: bcs1delta (deletion, cell growth assay) PMID:37787768
- dri1: dri1delta (deletion, cell growth assay) PMID:34984977
- vht1: vht1delta (deletion, cell growth assay) PMID:21760946
- pof15: pof15delta (deletion, cell growth assay) PMID:21760946
- swc5: swc5delta (deletion, cell growth assay) PMID:37787768
- pap1: pap1delta (deletion, cell growth assay) PMID:37787768
